microRNA set: Caspase-1
Species: Homo sapiens
Database: miEAA, NPInter mature

microRNAs (1):
- hsa-miR-214-5p
